Gene list: Vision Disorders
Species: Homo sapiens
Database: Harmonizome dataset HuGE Navigator Gene-Phenotype Associations
Set type: phenotype
Association: gene-phenotype associations by automated GWAS curation
Measurement: genetic association by text-mining

Genes (30):
ABCA4, ABCB1, ARMS2, BEST1, C1QTNF5, CAV1, CAV2, CFH, CRX, CYP1B1, CYP2C19, CYP2C9, EDN1, EDNRA, EDNRB, ELOVL4, ESR1, ESR2, GUCY2D, HLA-A, HLA-B, HTRA1, ICAM1, IQCB1, MIF,
PAX6, PRPH2, RHO, RPGR, TIMP3
